A704
Homo sapiens, Harmonizome dataset COSMIC Cell Line Gene Mutation Profiles

Human kidney adenocarcinoma cell line, established from a 78 years old male. (BRENDA Tissue and Enzyme Source Ontology, BTO_0004583)

Set type: cell line
Association: gene-cell line associations by mutation of gene in cell line
Measurement: gene mutation by data aggregation

Genes (477):
A2M, A2ML1, ABCA2, ACAD10, ACADS, ACSM3, ADAMTS18, ADAMTSL2, ADAMTSL4, ADAT2, ADCY8, ADGRF3, AGL, AHNAK2, AIM2, ALDH3B2, ALG1L1P, ALOX12, ANK3, ANKLE2, ANKRD36C, ANKS1B, ANXA3, AP3B2, APOA4,
APOBEC2, AQP7, ARHGAP8, ARID1B, ASPM, ASTE1, ATP12A, ATP2C1, ATP6V1C1, ATXN2L, AURKC, BBS12, BMP2K, BOLA1, BRD9, BRINP2, BRINP3, BSN, BTAF1, CAPN2, CARMIL2, CARS2, CASP4, CBL, CCDC144CP,
CCDC18, CCDC191, CCPG1, CD163L1, CD2, CDK11B, CDK16, CDK5RAP3, CDS2, CELSR1, CEP120, CEP250, CER1, CETN3, CHAMP1, CHST12, CLCA4, CLUH, CNPY4, COL4A1, COL4A2, CSMD1, CSPP1, CTNNAL1, CTU2,
CYB561A3, CYLC2, CYP11B2, CYP27A1, CYP2C19, CYTIP, CYYR1, DDX41, DDX59, DIP2C, DKK1, DKKL1, DMRT1, DNAH10, DNAH2, DNAH6, DNAH8, DNAH9, DNAJC16, DNAJC7, DOCK10, DOT1L, DPP10, DSE, DST,
DTNA, DTX4, EBF3, ECE1, ECSIT, EFL1, EHMT2, EIF2A, EIF4G3, ELK4, ELMO1, EMC1, EML4, ENPP1, EP300, EPHA3, EPRS1, ESX1, EXOC2, FABP2, FAM169BP, FAM90A1, FANK1, FASTKD3, FATE1,
FBN3, FBXO4, FBXO43, FBXW9, FCGR2A, FCRL5, FERMT1, FGF13, FGFR4, FLG, FMN2, FN1, FNDC1, FREM2, FREM3, FRMD1, FRMPD1, GABRD, GARS1, GAS2L2, GFRAL, GGT1, GIN1, GLRA3, GLYATL3,
GNB1, GNPTAB, GOLGA8IP, GOPC, GPC6, GPR155, GPR156, GPRIN1, GSE1, GSTA3, GTF2I, GYPB, H2BW2, HACL2, HECA, HERC2, HHIPL2, HJURP, HLCS, HOMEZ, HS1BP3, HS3ST4, HSD17B14, HYDIN, IARS1,
ICE2, ID2B, IFITM2, IGHMBP2, IGSF10, IGSF22, IGSF8, IL11RA, IL1A, IL9, IRX6, ISY1, ITGA1, ITGAD, ITGAM, ITGAX, ITIH5, ITM2C, IZUMO4, KAT2A, KAT6B, KATNIP, KCNS2, KCTD19, KDM6B,
KIAA1671, KIR2DL1, KIR2DL3, KLB, KMT2C, KRT38, KRT85, KRTAP4-3, KRTAP5-1, KRTAP5-10, KTI12, LAMA2, LAMA5, LARGE2, LATS2, LILRB3, LOC81691, LRBA, LRG1, LRRC30, LRRC37A2, LRRC3C, LRRC43, LRRC52, LRRIQ1,
LYAR, LZTR1, MAML3, MAP1LC3B, MAP3K6, MAP3K7, MAP3K8, MARF1, MBD6, MELTF, METTL21A, MEX3C, MFAP2, MFAP3, MGAT4B, MICU1, MMAB, MMP2, MMP21, MMP26, MOK, MPO, MPRIP, MRM2, MRPL43,
MRPL58, MSH6, MTMR4, MTMR9, MTRR, MUC17, MUC4, MYBL1, MYH11, MYH2, MYOF, NACA, NANOS3, NBPF10, NCAPH, NCKAP5, NCOA1, NCOR2, NDST4, NEFH, NFATC4, NHS, NIPAL4, NLGN4X, NLRC3,
NPAT, NPBWR2, NPHS1, NPTN, NSA2, NUMA1, NUP43, NWD1, NXPE4, OAS1, OR2A1, OR2AG1, OR2F1, OR2L3, OR2T27, OR4C13, OR4N4, OR5H15, OR5H2, OR5T2, OR6C65, OR6N2, OR9G1, ORC3, OSBP2,
OTOA, OTUD4, OVGP1, PAFAH1B2, PAQR7, PARP12, PAXBP1, PBRM1, PCDHB11, PCDHB3, PCDHGC3, PCF11, PCK2, PDCD1LG2, PDE4DIP, PEAK1, PFKM, PGM3, PGM5, PITPNM2, PITPNM3, PIWIL2, PKP2, PLEKHA7, PLEKHG4B,
PLEKHG5, PLXND1, PML, PNMA8B, POTED, POTEF, POTEI, PPFIBP2, PRKX, PRNP, PROP1, PRPF40B, PRR5-ARHGAP8, PTPN20CP, PTPN7, PTPRB, PUM1, RAB23, RABL6, RAPGEF6, RARA, RAX, RET, RIF1, RMDN2,
RMND5B, RNASEH1, RNF148, RNF157, RNF43, RPGRIP1, RPS6KL1, RRS1, RUFY1, RYR1, S100A1, SARS1, SBF1, SDK2, SEC24B, SEC61A2, SECISBP2, SEPHS1, SESTD1, SETD2, SLC12A7, SLC22A9, SLC26A10P, SLC34A1, SLC34A2,
SLC39A10, SLC5A1, SLC66A3, SLC6A16, SLC6A18, SLCO3A1, SLITRK3, SMAD2, SMG1, SMURF1, SMURF2, SMYD1, SNRPG, SOD1, SORBS1, SPAM1, SPATA31D1, SPATA31D4, SPDYA, SPTA1, SRP19, SRPK1, SS18, SSC5D, ST6GALNAC1,
STAM, STAU1, SUCLG1, SULT1C3, SUMF1, SV2C, SYAP1, SYK, SZT2, TANGO6, TAS2R19, TBC1D3, TBX20, TCF7L1, TENM2, TENT5D, TEP1, TLR5, TM9SF4, TMC4, TMEM201, TMEM9B, TMX4, TNFRSF1B, TOP1MT,
TOP3B, TP53, TPR, TPTE, TREX1, TRIM3, TRIM61, TRMT2A, TSPOAP1, TTF2, TTN, TUBA3E, TVP23C, TXLNG, UBR4, UGT1A6, UNKL, URB1, USP43, USP53, VHL, VPS13B, VPS50, VWA8, WDFY3,
WDPCP, WDR55, WDR77, WIPF1, WIPI1, XIRP2, XPOT, YBEY, ZBED4, ZBTB24, ZC3H12C, ZDHHC11, ZFHX3, ZFPL1, ZNF208, ZNF276, ZNF300, ZNF385B, ZNF433, ZNF530, ZNF548, ZNF608, ZNF628, ZNF639, ZNF692,
ZNF773, ZNF91
